Organism: Homo sapiens
Source: Harmonizome dataset NURSA Protein Complexes
Set type: protein complex
Association: protein-protein complex associations by identification of protein in complex recovered using IP-MS
Measurement: protein complex by immuno-precipitation followed by mass spectrometry

Genes (162):
ACTG1, ACTG2, AHNAK, ALYREF, ANLN, ANXA2, API5, APLP2, B4GALNT3, BBX, C4B, CAND1, CCNL2, CCT5, CCT7, CIT, CKAP5, CLASP1, CLASP2, CTNND1, DAB2, DCD, DDB1, DDX17, DDX20,
DDX21, DDX39A, DDX46, DDX5, DEK, DLG2, DNM2, DSP, EEF1A1, EEF1A2, EIF4A2, EIF4A3, ENO1, FASN, FHL3, FUBP1, GAPDH, GATAD2B, GCN1, GPSM1, GTF2I, GTF2IRD1, HAS1, HCFC1, HDAC1,
HDLBP, HELLS, HIPK4, HLTF, HNRNPM, HNRNPU, HRNR, HSP90AA1, HSP90AB1, HSPA1B, HSPA2, HSPA5, HSPA6, HSPA8, HSPB1, ILF2, IQGAP1, ITGB4, KHDRBS1, KHSRP, KIF23, KPNB1, LDHA, LHCGR, LMNA,
LONP1, LRR1, MACF1, MAD1L1, MATR3, MED12L, MEFV, MIEF2, MKI67, MLH1, MOB1A, MOCOS, MSH6, MTA2, MTUS1, MTX1, NACC1, NAT10, NDRG1, NIBAN2, NUMA1, PABPC3, PABPC4, PACS1, PARP1,
PCBP1, PCBP2, PDCD10, PFKP, PHF8, PLCZ1, PLOD3, PRKDC, PTBP1, PUF60, QKI, RANBP2, RANGAP1, RAVER1, RBM39, RBMX, RCN1, RFC2, RFC4, RUVBL1, RUVBL2, SAFB, SARS1, SCRIB, SENP7,
SEPTIN9, SF3B1, SFPQ, SLC1A7, SMC1A, SMC2, SMC3, SNRNP200, SNRPA1, SNX1, SPATA9, SRRM2, STIP1, TARDBP, TBL1XR1, TCP1, THSD1, TKT, TOP2A, TRIM21, TRIM28, TRIP13, TUBA1C, TUBA3E, TUBB,
TUBB2A, TUBB4B, TUBB6, U2AF1, UGGT1, WDR37, WRNIP1, WTAP, XRCC6, ZMAT2, ZNF331, ZNF445

Set: BL1569 (TRIM21)
